Organism: Homo sapiens
Source: miEAA, NPInter mature

microRNAs (54):
- hsa-miR-105-3p
- hsa-miR-1182
- hsa-miR-1224-3p
- hsa-miR-1297
- hsa-miR-135a-5p
- hsa-miR-148b-3p
- hsa-miR-155-3p
- hsa-miR-193a-3p
- hsa-miR-19a-3p
- hsa-miR-19b-1-5p
- hsa-miR-200a-3p
- hsa-miR-200b-3p
- hsa-miR-200c-3p
- hsa-miR-22-3p
- hsa-miR-26a-2-3p
- hsa-miR-26b-3p
- hsa-miR-298
- hsa-miR-299-3p
- hsa-miR-29a-3p
- hsa-miR-302a-3p
- hsa-miR-3065-3p
- hsa-miR-3140-3p
- hsa-miR-3145-3p
- hsa-miR-3146
- hsa-miR-3159
- hsa-miR-330-3p
- hsa-miR-338-3p
- hsa-miR-33a-3p
- hsa-miR-33b-3p
- hsa-miR-384
- hsa-miR-4282
- hsa-miR-4327
- hsa-miR-4465
- hsa-miR-493-5p
- hsa-miR-508-3p
- hsa-miR-513a-3p
- hsa-miR-515-3p
- hsa-miR-516a-3p
- hsa-miR-516b-3p
- hsa-miR-518a-3p
- hsa-miR-519e-3p
- hsa-miR-527
- hsa-miR-550a-3p
- hsa-miR-552-3p
- hsa-miR-556-3p
- hsa-miR-569
- hsa-miR-582-3p
- hsa-miR-584-5p
- hsa-miR-586
- hsa-miR-602
- hsa-miR-603
- hsa-miR-656-3p
- hsa-miR-657
- hsa-miR-659-3p

microRNA set: TCF12
